Disease: X-linked spermatogenic failure 6
Species: Mus musculus
Database: Alliance of Genome Resources disease annotations
Description: A spermatogenic failure characterized by asthenoteratozoospermia with multiple morphologic abnormalities of the sperm flagella that has material basis in hemizygous mutation in the USP26 gene on chromosome Xq26.2.
Identifier: DOID:0070597
Synonyms: SPGFX6; USP26-RELATED CONDITION
Parent terms: is a X-linked monogenic disease; is a spermatogenic failure
Evidence codes: IEA electronic annotation

Associated genes (1):
- Usp26 (ubiquitin specific peptidase 26): implicated via orthology, IEA based on USP26 (Hsa)
